Organism: Homo sapiens
Source: Harmonizome dataset GeneRIF Biological Term Annotations
Set type: biological term
Association: gene-biological term associations from literature-supported statements describing functions of genes
Measurement: association by literature curation

Genes (261):
KNDC1, PTPN12, PPM1F, NPPA, CD44, PF4, CCL13, NF2, CLEC7A, RASGRF1, IL20, CTSK, MIR199A1, ARRB1, OPRD1, KMT2A, MUC5B, CDCA7L, MAPK3, MME, GSK3B, SPAG1, RAPGEF3, UTS2, GRIN1,
ITGB2, PML, IL6, DUSP1, BAD, PRKCA, FLT3, PTN, SRC, ITGB1BP1, NRG1, FHL1, CAPN1, EPHB2, HTR4, MIF, SP3, IFI44, MTNR1A, SCNN1A, ITGA5, NUDC, CHGA, GREM1, KIT,
SIRT2, HGF, CXCR4, PTK2, HTR7, APP, IRS1, PF4V1, MMP1, MET, ESR1, CSF3, F3, GAB1, ADCYAP1, TLR2, MMP2, C1QTNF3, MAP3K1, INS, ILK, TRPC6, MAPK15, CDH5, HLA-G,
RORA, CARD9, MAP3K11, RASSF1, ERBB3, MAP2K7, GNAS, MIR205, AQP5, BMP2, TRAF2, POU2F3, RAP1GAP, S100A4, NR1I3, ITGA2, BCL2L11, CD40LG, SIRPA, EPHA2, BRAF, KHDRBS1, RAF1, MCL1, EGFR,
FPR2, ADAMTS4, PROM1, TGFB1, DUSP3, JAK1, VTN, MAP2K1, NR3C2, HSPB1, ITGB1, ARRB2, P2RY2, TNF, MMP13, LPAR3, ZC3HC1, GNAO1, IL6ST, CXCL12, STAT3, CD74, ACE2, ERBB2, MAPK14,
MMP14, CD86, CDKN1A, PLD1, CRP, EGF, FPR1, OSBP, RPS6KB1, NR4A1, TTN, ATF3, IGF1, PPP1CA, SPARC, ADM2, GPHN, LPAR1, EXOC7, SPRY2, PTPN11, BCL2L1, STAT6, MSLN, RAC1,
CIP2A, MUC15, L1CAM, LPAR2, HSP90AA1, AKT1, ELK1, GDNF, TNFSF9, ATR, EGR1, IL6R, GNB1, CYP17A1, BAIAP2L1, DUSP10, GCM1, SIRPB2, FOXO1, MIR7-1, PDCD4, FOS, SIRT1, IL5, IL9,
RET, TIMP1, MIR7-2, MT3, ADGRE5, CEBPB, RGS2, GSTP1, ALOX12, EIF3J, IL4, CDH1, CIRBP, SYNE2, PRL, CD9, EDN1, DUSP6, COL1A1, BMP4, THBD, CLIC4, PEA15, EEF2K, PRKCD,
HSPA9, MAPK6, TFPI, HMOX1, GAREM1, PTGS2, PIN1, P2RX1, TREM1, C5, PLAU, PTAFR, MMP9, LAG3, PTX3, C3, MAPK1, F2R, AHR, MAPK8, MUC1, HTR2C, RHO, CHI3L1, AGTR1,
PRDM2, SAA1, CSF1, DUSP26, PLP1, PPARG, TRPC3, ADAM28, ANO1, LRP1, FLNA, ZG16B, LRRC4, CD40, GPR55, JUN, FBXW7, HSPB2, MAPK7, CXCL8, HPSE, DUSP4, MAPT, GRIN2B, RARA,
GHRL, NFKB1, HRAS, SMAD1, CD28, KRAS, S1PR3, CLDN4, RELA, IL2, MIR7-3

Gene set: signalregulated
